Compound: (±)-McN 5652
Species: Homo sapiens
Database: Probes & Drugs

Targets (4):
- ADRA1A (adrenoceptor alpha 1A): biochemical pActivity 6.56
- HTR2A (5-hydroxytryptamine receptor 2A): biochemical pActivity 6.68
- SLC6A3 (solute carrier family 6 member 3): biochemical pActivity 7.16
- SLC6A4 (solute carrier family 6 member 4): biochemical pActivity 8.7
